# fructose 1,6-bisphosphate metabolic process

Organism: Candida tropicalis MYA-3404
Source: Gene Ontology annotations
Aspect: biological process
Evidence codes: IEA electronic annotation

The chemical reactions and pathways involving fructose 1,6-bisphosphate, also known as FBP. The D enantiomer is a metabolic intermediate in glycolysis and gluconeogenesis.

Genes annotated directly (2):
- PFK1 (6-phosphofructokinase subunit alpha): acts upstream of or within, IEA
- PFK2 (6-phosphofructokinase subunit beta): acts upstream of or within, IEA

Identifier: GO:0030388
Synonyms: fructose 1,6-bisphosphate metabolism
Parent terms: is a organophosphate metabolic process; is a carbohydrate derivative metabolic process
